Relations of Homo sapiens ABCF3 in MSigDB transcription factor motif sets, through Pathway Commons

ABCF3 has its expression controlled by BACH2; E4F1; ESRRA; GATA1; JUN; MAFG; NFE2; NFE2L1; NRF1.